microRNA set: BDNF-TrkB Signaling
Species: Homo sapiens
Database: miEAA, miRPathDB WikiPathways mature

microRNAs (39):
- hsa-miR-7114-5p
- hsa-miR-22-3p
- hsa-miR-196b-5p
- hsa-miR-125b-5p
- hsa-miR-365a-3p
- hsa-miR-543
- hsa-miR-4632-3p
- hsa-miR-143-3p
- hsa-miR-585-3p
- hsa-miR-744-5p
- hsa-miR-200b-3p
- hsa-miR-126-3p
- hsa-miR-4689
- hsa-miR-433-3p
- hsa-miR-181a-5p
- hsa-miR-1268a
- hsa-miR-34a-5p
- hsa-miR-6834-5p
- hsa-miR-4686
- hsa-miR-451a
- hsa-miR-145-5p
- hsa-miR-378a-3p
- hsa-miR-206
- hsa-miR-455-5p
- hsa-miR-224-5p
- hsa-miR-4643
- hsa-miR-1298-5p
- hsa-miR-497-5p
- hsa-miR-27a-3p
- hsa-miR-494-3p
- hsa-miR-1268b
- hsa-miR-19a-3p
- hsa-miR-204-5p
- hsa-miR-105-5p
- hsa-miR-125a-5p
- hsa-miR-138-5p
- hsa-miR-199a-3p
- hsa-miR-429
- hsa-miR-200c-3p
